Organism: Homo sapiens
Source: miEAA, NPInter mature

microRNAs (15):
hsa-miR-548n, hsa-miR-93-3p, hsa-miR-1252-5p, hsa-miR-1225-3p, hsa-miR-4298, hsa-miR-608, hsa-miR-24-2-5p, hsa-miR-1226-3p, hsa-miR-3154, hsa-miR-339-5p, hsa-miR-4283, hsa-miR-92a-2-5p, hsa-miR-769-3p, hsa-miR-504-5p, hsa-miR-3148

microRNA set: NCSTN
